negative regulation of sequence-specific DNA binding transcription factor activity (GO:0043433)
Danio rerio, FishEnrichr library GO Biological Process 2018

Set type: genes annotated to a Gene Ontology biological process

Genes (10):
- nr0b2a (nuclear receptor subfamily 0, group B, member 2a)
- nr0b1 (nuclear receptor subfamily 0, group B, member 1)
- sufu (suppressor of fused homolog (Drosophila))
- si:ch211-195h23
- cyld (CYLD lysine 63 deubiquitinase)
- kctd10 (potassium channel tetramerization domain containing 10)
- ufl1 (UFM1-specific ligase 1)
- prox1a (prospero homeobox 1a)
- nr0b2b (nuclear receptor subfamily 0, group B, member 2b)
- setd6 (SET domain containing 6, protein lysine methyltransferase)
